Organism: Homo sapiens
Source: HumanCyc, ConsensusPathDB

Genes (27):
CDIPT PI4K2A PI4K2B PI4KA PI4KB PIP4K2A PIP4K2B PIP4K2C PIP5K1A PIP5K1B PIP5K1C PIP5K1P1 PIP5KL1 PLCB1 PLCB2 PLCB3 PLCB4 PLCD1 PLCD3 PLCD4 PLCE1 PLCG1 PLCG2 PLCH1 PLCH2
PLCZ1 TMEM216

Pathway: D-myo-inositol (1,4,5)-trisphosphate biosynthesis
